pH-gated monoatomic ion channel activity
Canis lupus familiaris, Gene Ontology annotations

Enables the transmembrane transfer of an inorganic ion by a channel that opens in response to a change in proton concentration (pH).

Identifier: GO:0160128
Synonyms: proton-gated ion channel activity
Parent terms: is a ligand-gated monoatomic ion channel activity
Child terms with annotated genes: pH-gated sodium channel activity (2)
Aspect: molecular function
Evidence codes: IBA biological aspect of ancestor; IEA electronic annotation; ISS sequence or structural similarity

Genes annotated directly (1):
- ZACN (zinc activated ion channel): enables, IBA; IEA; ISS

Genes annotated directly: enables, IEA (4):
ASIC1, ASIC3, PKD1L3, PKD2L1

Further genes annotated to more specific terms (1):
ASIC2
